T47D BREAST TenPx09
Homo sapiens, Enrichr library CCLE Proteomics 2020

Set type: proteins with high abundance in a cell line or tissue by mass spectrometry
Resource: https://portals.broadinstitute.org/ccle

Genes (434):
PGAP6 DEAF1 CHMP1A XRN1 IFT122 SLC22A5 RUNDC1 GREB1 CRIP2 ENPP5 BCDIN3D TKFC ABCA3 EPHA8 PHETA1 CARD14 RAB18 HIF1AN ARL3 PHYH SYVN1 SH2D3C SCYL2 PLA2G15 ECI2
BST2 RALGAPA1 CEP76 HUWE1 GATA3 JMJD7 RABGEF1 LDOC1 CDH12 ZER1 RBM38 FBXO9 RABEP1 BAG6 KIFBP HFE LMCD1 EHD1 ATP6V1D NAAA GGA2 HIP1R BRK1 MPP3 ADCK1
AGGF1 LIN9 PPP4C ADK DHX29 OSBP UGT2B4 AP1G1 PXMP4 SGSM3 SERPINA1 MX2 C4orf33 ZW10 COMMD9 DNAL1 ARHGAP35 IMMP1L CPQ PRLR CTSF TMEM126B NDRG3 ZNF749 TSTD1
AKTIP CT45A1 KIAA0232 COA8 BLVRA RTEL1 OLFML3 HSDL1 FBXO42 RAB19 BLOC1S1 PLEKHH3 NHERF1 PAQR4 ATP13A3 TRPS1 QPRT EPS15L1 EFHD1 DLGAP4 PTK6 MAGED2 PAK2 YIF1A CLMB
ACACB CYBC1 WDR53 GAPVD1 NAALAD2 PLCE1 TRAPPC1 GATD1 DCAF8 DUSP3 ATP6V0C CLIC3 PIGN SYNPO2L COX15 DCTN6 WDR73 NUCB2 HLTF ADM PGR SNTA1 RAB5B SLC25A20 BCAS3
CLIC6 PTEN UBE4A LDHD AFF3 ATP6V1H ACOT4 STC2 PREPL VPS26C DMAC2 TNNI3K SLC11A2 C11orf52 SSBP2 FEM1A VPS39 ARHGAP19 SHC3 TMEM175 MAGED1 CDK5RAP3 EIF2AK1 MAGEB1 CAB39L
ODR4 FAM114A2 CCNB1 SATB1 MGP LAMTOR3 RMDN1 NME1 EI24 TEX9 PARL DCPH1 TSPAN31 RAB13 PRPF40B PAIP2 ACOT1 ACBD6 UBA1 PREX2 DCTN5 SMTNL1 PREX1 TAF11 ATP6V1B1
DYNC2H1 ATP6V1C1 ATP6V1G1 TRAPPC2L PIGM SAMD4A DCAF8L2 PXK RRAGC STAT3 TMED3 RAD1 GGT6 RNF150 GSTM2 GSTT2 SUMF1 ROS1 ARMC8 FKBP4 IDH2 MTCL2 GPR107 RALGAPB LNX1
SEPTIN8 DENND2A LMLN IFT25 RALGPS2 FBXL3 TECPR2 MED13L DYNLT1 UBE2E1 TOR1B REEP5 USP38 ABCA2 GBF1 CADM1 CUL5 ALG8 SEC24C PIP4K2C GLS2 TIGD5 CARD8 ANKRD49 RIMS1
COMMD2 HID1 RHOT1 SLC46A3 NDUFB11 STOML1 PTGR2 MAP4K2 SPINK5 ARFGEF1 MVK VPS26B LMO4 YIPF1 TRAPPC4 TRIM3 DPH6 SLC2A4RG PHKG2 KCNB1 MPC1 CNEP1R1 PADI3 MPP7 GORASP1
SORT1 LTAP1 FKBP5 CWF19L1 C1orf122 GID8 GSE1 N4BP2L1 BLOC1S2 DLG2 OTUB1 ARF3 PPT1 ADCY6 NCAM2 XYLT2 ACACA GOLGA4 ATP6V1A REEP6 LIN28A MB21D2 ATP5MK EHD3 NDUFAF6
CENPT SFXN2 MTHFSD DAAM1 B3GNT1 PARD6B NLRP10 SURF1 IGHMBP2 CFAP45 RET WDR26 DLG1 ENDOV VPS13D GK5 TBC1D7 POMT2 WWC3 GATA2 AGR3 HMG20B SLC25A28 GGCX SLC25A44
VPS8 TMEM62 MICB COMMD3 SDR16C5 ATP6V1B2 ATP5MC2 PACSIN1 TGFB3 ALDH6A1 MUC1 RRM1 DYNC2I2 PLCXD1 SDHAF2 TTC39A NDST2 CCND3 DCLRE1C SHMT1 KIF27 DSTN ARLN HSD3B7 CLN8
HSPB8 MTCH2 TMEM184A TOR1A KCTD3 ISYNA1 ADAM15 NFIA SLC12A8 SLC36A1 FBP2 GNS RABGAP1 SLC75A1 CGA OGG1 MANBA DMAC1 CCNB2 NKAPD1 PAK3 PCED1B SYDE2 TOR2A SCAI
CRABP2 FAM20C DUS2 RAB5C RARA APOD NAGLU FBH1 EPM2AIP1 ADCK2 NAT1 STK31 ARHGEF17 TNIP2 MON2 ZFP62 CEP20 SHOC2 FBXO3 GLTPD2 ELOC SEL1L BCKDK PDCD4 TTC39B
SPEG UAP1L1 USP53 TP53I3 ARMH3 C2CD2L RTN2 RAB1C SBNO2 VPS41 USP30 FAM174B GNL3L ANO10 GSTM3 SPTA1 NPEPPS GAGE7 CNOT12 PIP FAM120C SH3BGR SLC35A2 PPP6R3 LRSAM1
KBTBD4 KIAA0513 CCDC6 ACP2 MBTPS1 SEC23B CTPS2 KDELR1 FBRS TFRC PFKFB3 ACBD7 MDGA1 STYX ZDHHC7 USP20 PIGX KMO MUCL3 ZBTB45 TMEM126A DHTKD1 ANXA6 CFAP58 MOB3C
MFSD11 VCPKMT POMT1 NEU1 IFT20 DCTN4 CD248 AXIN2 ZNF669
